# WP40 Inflammatory Response Pathway

Organism: Rattus norvegicus
Source: miEAA, miRWalk Pathways mature

microRNAs (3):
- rno-miR-133a-3p
- rno-miR-124-3p
- rno-miR-29b-3p
